Keratoderma-Ichthyosis-Deafness Syndrome, Autosomal Recessive
Homo sapiens, Rat Genome Database disease ontology annotations

A disease characterized by severe palmoplantar keratoderma, mild generalized ichthyosis, and progressive sensorineural deafness. Caused by homozygous or compound heterozygous mutation in the VPS33B gene on chromosome 15q26.

Identifier: DOID:9000149
Synonyms: KDIDAR
Parent terms: is a sensorineural hearing loss; is a ichthyosis; is a palmoplantar keratosis
Evidence codes: IAGP association of genotype and phenotype

Genes annotated directly (1):
- VPS33B (VPS33B late endosome and lysosome associated): IAGP from OMIM; IAGP from ClinVar PMID:15052268; IAGP from ClinVar PMID:25741868
